microRNA set: Diseases associated with glycosylation precursor biosynthesis
Species: Homo sapiens
Database: miEAA, miRPathDB Reactome mature

microRNAs (2):
- hsa-miR-34b-3p
- hsa-miR-3680-5p
